# response to high fluence blue light stimulus by blue high-fluence system

Organism: Arabidopsis thaliana
Source: Gene Ontology annotations
Aspect: biological process
Evidence codes: IMP mutant phenotype

Any process that results in a change in state or activity of a cell or an organism (in terms of movement, secretion, enzyme production, gene expression, etc.) as a result of the detection of a high fluence blue light stimulus by the blue high-fluence system. Blue light is electromagnetic radiation with a wavelength of between 440 and 500nm. The blue high-fluence system responds to blue light at levels between 100 and 1000 micromols/m2.

Genes annotated directly (1):
- AT1G02330 (integrator complex subunit-like protein): acts upstream of or within, IMP PMID:26714275

Identifier: GO:0055121
Parent terms: is a response to blue light; is a response to high light intensity
